# CDK13 (cyclin dependent kinase 13)

Organism: Homo sapiens
Source: KEA3, PIPs library
Content: binding partners predicted by PIPs

Interacting proteins (21):
CCNL1, CCNT2, EEF1A1, EFNA5, EFNB1, EFNB2, H4C1, IMPDH2, POLR2A, PRKAA2, PRKCG, PRKCI, PRKCZ, RAB5A, RAB5B, RPL8, RPS6KA5, SRSF9, VAV1, WAS, WIPF1
